PTGDS (Homo sapiens): relations recorded in curated interaction databases

PTGDS interacts with ADRB2 (IntAct/BioGRID) [PMID 28298427]; AKT1 (IntAct/BioGRID) [PMID 25640309]; ARRB2 (BioGRID) [PMID 21112970]; ATXN1 (IntAct/BioGRID/HPRD) [PMID 16713569, 32814053]; BCAT2 (BioGRID) [PMID 21988832]; CACNA1A (IntAct/BioGRID) [PMID 21078624]; CAPN1 (BIND/BioGRID/HPRD) [PMID 12358155]; CARD10 (IntAct/BioGRID) [PMID 32296183]; CASP6 (IntAct) [PMID 32814053]; CCDC6 (BioGRID) [PMID 35384245]; CHN2 (IntAct/BioGRID) [PMID 28514442]; CYSRT1 (IntAct/BioGRID) [PMID 32296183]; EGFR (IntAct/BioGRID) [PMID 20029029, 31980649]; ESR2 (BioGRID) [PMID 29509190]; GGA3 (IntAct/BioGRID) [PMID 32334026]; GNRH2 (BioGRID) [PMID 11068878]; GNRHR (BioGRID) [PMID 11068878]; H6PD (BioGRID) [PMID 33961781]; HK2 (BIND/HPRD) [PMID 11068878]; HK3 (BIND/HPRD) [PMID 11068878]; HSP90AA1 (IntAct/BioGRID) [PMID 24493589]; HTT (IntAct) [PMID 32814053]; KRTAP10-3 (BioGRID) [PMID 25416956]; KRTAP10-7 (IntAct/BioGRID) [PMID 25416956]; KRTAP12-3 (IntAct/BioGRID) [PMID 32296183].
PTGDS interacts with LAMB1 (BioGRID) [PMID 33961781]; LAMP2 (IntAct) [PMID 32814053]; MLH1 (IntAct/BioGRID) [PMID 20706999]; ORM1 (IntAct/BioGRID) [PMID 28514442, 33961781]; PCM1 (BioGRID) [PMID 35384245]; PIGH (BioGRID) [PMID 33961781]; PLAAT4 (BioGRID) [PMID 22960220]; PTGDR (IntAct/BioGRID) [PMID 24493589]; PTGER1 (HPRD) [PMID 8253813]; PTGER2 (HPRD) [PMID 8163486]; PTGFR (HPRD) [PMID 8300593]; RET (IntAct/BioGRID) [PMID 35384245]; RNF183 (BioGRID) [PMID 33961781]; SH3GLB1 (IntAct) [PMID 32814053]; SHBG (BIND/BioGRID/HPRD) [PMID 15862967]; UBQLN2 (IntAct/BioGRID) [PMID 32296183]; YWHAG (BioGRID) [PMID 15324660]; ZNF747 (BioGRID) [PMID 33961781].